Organism: Xenopus laevis
Source: Alliance of Genome Resources disease annotations
Evidence codes: IEA electronic annotation

Associated genes (2):
- vps41.L (VPS41, HOPS complex subunit L homeolog): implicated via orthology, IEA based on VPS41 (Hsa)
- vps41.S (VPS41, HOPS complex subunit S homeolog): implicated via orthology, IEA based on VPS41 (Hsa)

Disease: autosomal recessive spinocerebellar ataxia 29
An autosomal recessive cerebellar ataxia characterized by delayed motor development in early infancy followed by difficulty walking due to an ataxic gait or inability to walk, hypotonia, and variably impaired intellectual development that has material basis in homozygous or compound heterozygous mutation in the VPS41 gene on chromosome 7p14.
Identifier: DOID:0070410
Synonyms: Barakat-van Ham-Kaya syndrome; BAVAHAKA; NEDHCA; neurodevelopmental disorder with hypotonia and cerebellar ataxia; SCAR29
Parent terms: is a autosomal recessive cerebellar ataxia
